Relations of Homo sapiens OSTCP1 in curated interaction databases, through Pathway Commons

OSTCP1 interacts with APP (BioGRID) [PMID 21832049]; EDA (BioGRID) [PMID 25416956]; LMNA (BioGRID) [PMID 24623722]; SYNE4 (BioGRID) [PMID 25416956].